engulfment of apoptotic cell
Rattus norvegicus, Gene Ontology annotations

The removal of the apoptotic cell by phagocytosis, by a neighboring cell or by a phagocyte.

Identifier: GO:0043652
Synonyms: engulfment of apoptotic cell corpse; engulfment of cell corpse
Parent terms: is a phagocytosis, engulfment; part of apoptotic cell clearance
Aspect: biological process
Evidence codes: IBA biological aspect of ancestor; IEA electronic annotation; ISO sequence orthology

Genes annotated directly (9):
- Becn1 (beclin 1): involved in, IEA; ISO
- Xkr6 (XK related 6): involved in, IBA
- Xkr4 (XK related 4): involved in, IBA
- Rac1 (Rac family small GTPase 1): involved in, ISO
- Thbs1 (thrombospondin 1): involved in, IEA; ISO
- Adgrb1 (adhesion G protein-coupled receptor B1): involved in, IBA; ISO
- Xkr8 (XK related 8): involved in, ISO
- Xkr7 (XK related 7): involved in, IBA
- Megf10 (multiple EGF-like domains 10): acts upstream of or within, ISO | involved in, IBA
